Panel: Medulloblastoma
Organism: Homo sapiens
Source: PanelApp Australia gene panels (green: diagnostic grade; amber: borderline; red: low evidence)
This panel contains genes associated with medulloblastoma. Further information on the testing criteria for medulloblastoma can be found at eviQ: https://www.eviq.org.au/cancer-genetics/paediatric/genetic-testing-using-cancer-gene-panels/3654-medulloblastoma-panel-testing Only ‘Green’ genes should be tested and analysed for clinical testing, as they have sufficient peer-reviewed published evidence of association with medulloblastoma and are clinically actionable for diagnostic and/or predictive genetic testing. Ensure testing includes copy number variant (CNV) analysis, as CNVs contribute to a clinically significant proportion of pathogenic variants associated with familial risk of cancer. This panel has been compared against the Genomics England PanelApp and aligned with any assessments by ClinGen. This panel was developed by the Adult Genetics Unit, Royal Adelaide Hospital and SA Pathology. This panel has been updated under the guidance of experts in cancer genetics (Dr Helen Mar Fan and Dr Nicola Poplawski).
Parent terms: is a Cancer Predisposition

Genes on the panel (12):
- APC (APC regulator of Wnt signaling pathway): green, (monoallelic; Medulloblastoma, MONDO:0007959; Familial adenomatous polyposis 1, MONDO:0021056)
- BRCA2 (BRCA2 DNA repair associated): green, (monoallelic; Medulloblastoma, MONDO:0007959; BRCA2-related cancer predisposition, MONDO:0700269)
- ELP1 (elongator acetyltransferase complex subunit 1): green, (monoallelic; Medulloblastoma, MONDO:0007959; Medulloblastoma predisposition syndrome, MIM#155255) PMID:32296180 PMID:39184053
- EPCAM (epithelial cell adhesion molecule): green, (monoallelic; Medulloblastoma, MONDO:0007959; Lynch syndrome 8, MONDO:0013196)
- GPR161 (G protein-coupled receptor 161): green, (monoallelic; Medulloblastoma, MONDO:0007959; Medulloblastoma predisposition syndrome, MIM#155255) PMID:31609649 PMID:39184053
- MLH1 (mutL homolog 1): green, (both monoallelic and biallelic (but biallelic mutations cause a more severe disease form); Medulloblastoma, MONDO:0007959; Lynch syndrome 2, MONDO:0012249)
- MSH2 (mutS homolog 2): green, (both monoallelic and biallelic (but biallelic mutations cause a more severe disease form); Medulloblastoma, MONDO:0007959; Lynch syndrome 1, MONDO:0007356)
- MSH6 (mutS homolog 6): green, (both monoallelic and biallelic (but biallelic mutations cause a more severe disease form); Medulloblastoma, MONDO:0007959; Lynch syndrome 5, MONDO:0013710)
- PMS2 (PMS1 homolog 2, mismatch repair system component): green, (both monoallelic and biallelic (but biallelic mutations cause a more severe disease form); Medulloblastoma, MONDO:0007959; Lynch syndrome 4, MONDO:0013699)
- PTCH1 (patched 1): green, (monoallelic; Medulloblastoma, MONDO:0007959; Basal cell nevus syndrome 1, MONDO:0958174)
- SUFU (SUFU negative regulator of hedgehog signaling): green, (monoallelic; Medulloblastoma, MONDO:0007959; Basal cell nevus syndrome 2, MONDO:0958189)
- TP53 (tumor protein p53): green, (monoallelic; Medulloblastoma, MONDO:0007959; Li-Fraumeni syndrome, MONDO:0018875)
